Organism: Pseudomonas aeruginosa PAO1
Source: Gene Ontology annotations
Aspect: biological process
Evidence codes: IEA electronic annotation

Genes annotated directly (1):
- folC (folylpolyglutamate synthetase): involved in, IEA

GO term: dihydrofolate biosynthetic process
The chemical reactions and pathways resulting in the formation of dihydrofolate, the dihydroxylated derivative of folate.
Identifier: GO:0006761
Synonyms: 7,8-dihydrofolate biosynthesis; 7,8-dihydrofolate biosynthetic process; dihydrofolate anabolism; dihydrofolate biosynthesis; dihydrofolate formation; dihydrofolate synthesis
Parent terms: is a folic acid-containing compound biosynthetic process; is a dicarboxylic acid biosynthetic process; is a dihydrofolate metabolic process
